# aminoacyl-tRNA deacylase activity

Organism: Schizosaccharomyces pombe
Source: Gene Ontology annotations
Aspect: molecular function
Evidence codes: IBA biological aspect of ancestor; IEA electronic annotation

The hydrolysis of an incorrectly aminoacylated tRNA.

Genes annotated directly (1):
- ala1 (alanine--tRNA (Ala) ligase Ala1): enables, IBA

Genes annotated directly: enables, IEA (8):
dtd1, ism1, vrs2, prs1, irs1, lrs1, SPOM_SPAC4G8.09, vrs1

Identifier: GO:0002161
Synonyms: aminoacyl-tRNA editing activity
Parent terms: is a carboxylic ester hydrolase activity; is a catalytic activity, acting on a tRNA; is a deacylase activity
Child terms with annotated genes: Cys-tRNA(Pro) deacylase activity (1); D-aminoacyl-tRNA deacylase activity (1); Gly-tRNA(Ala) deacylase activity (1)
